Organism: Homo sapiens
Source: Harmonizome dataset Allen Brain Atlas Adult Human Brain Tissue Gene Expression Profiles
Set type: tissue
Association: gene-tissue associations by differential expression of gene across tissues
Measurement: gene expression by microarray

High expression (1112):
OR4N2, OR4N3P, SRL, MTX3, CNTNAP2, GHRL, ARID5A, CCR1, DYM, IBSP, SIX4, PIAS2, AGMAT, HDHD2, NEURL3, RAB3IL1, ARMH4, HAVCR2, OTULINL, SLC7A8, EPHX1, MAB21L2, CD8B, FRMD3, WDR41,
PTPN20, RABEP1, CDS1, SDR16C5, SLC4A11, ARL4C, ABHD3, SOD2, MTMR4, AIM2, C4orf33, SCIN, JMY, HLA-DQA2, STEAP3, FHOD3, CRYBA2, HLA-DMB, INHBB, TLR1, FANCI, CCDC152, GHITM, TP53AIP1, PTAFR,
KRTAP5-8, DSP, NDUFAF4, ELOVL7, GPAT3, TINAG, LIAS, ITGB7, SCRN3, AP1S2, ZBTB1, MAF, WWP1, MNMIP1, IGSF6, BLNK, SDHC, ADAM28, RFX5, PLA2G7, IGF1, RTL4, MPP1, LGI2, DDX11,
SERPINA1, SURF2, MAP7D2, NDRG4, LRPPRC, DMXL1, SGPP2, MYLK2, CD109, MYBL1, KCNH2, LST1, MYC, CERK, VAMP8, BEND6, OR8B8, IL18, DNAJC8, MAP3K7, TMEM120A, DOCK8, RPS6KA2, PITPNA, WDFY4,
PSMF1, COX7A2L, INA, LMBR1, PLSCR5, ATP5PO, SLC43A1, SPNS3, CYRIB, SIPA1L2, LINC00515, AIFM1, HCLS1, LY96, LRRC52, ZNF503, FER1L4, SIAE, COX17, OLR1, MRRF, SLC16A6, GSTK1, EIF5A2, LOC100128174,
MRPL47, CLEC2D, SLC25A3, ITGB2, GRSF1, LOC729164, TLR6, MFNG, CRTAC1, ARL6IP5, GARIN5A, COX6C, WEE2-AS1, BCLAF3, ITGAX, GPR34, C1QL1, MS4A6A, RNF175, WHRN, HLA-DPB1, CPED1, CALML3, GBP2, VDAC1P1,
EMB, IL10RA, TMTC4, ATP5F1C, TNFRSF12A, FGL1, COTL1, HLA-DQA1, ZNF165, HLA-DPA1, TRMT10A, UBLCP1, RNASE6, TRAF3IP3, CD24, PALD1, LPAR6, HK2, RASAL3, LMLN, AP5M1, LINC00997, SMC2, LCA5, COLQ,
ITGAM, RPP25, COX7B, PRDM4, KGD4, PIGW, MS4A7, LINC02381, SCP2, KCNQ1, MXRA5, UQCRB, CFAP221, HLA-DMA, ESRRG, RUNX1, CPSF3, CEP135, TDH, CHRDL2, SLC25A32, PRDX2, GOT1, SLC38A1, BMP5,
AIF1, PTPRC, HTR1E, ROPN1L, TMEM117, SACM1L, HLA-DRB4, IDH3G, OSCAR, DNAJC18, F10, TCIRG1, PPM1L, ZNF75A, TRIM22, RAB6A, MCM3, TBC1D4, UBE2Q2, NKAPL, CD74, RPP30, MYL12A, NDUFA2, RNASET2,
HLA-DRA, COX6B1, LILRB3, LAT2, TLR7, CARD9, NDUFA6, F13A1, SLC7A7, SLC16A6P1, NDUFS4, ADARB1, HLA-DOA, DYNLT5, S100A9, OR14C36, AOAH, LY86, NDUFS1, TRAPPC3L, MILR1, MS4A6E, PAQR5, XKR9, RIMKLA,
S100A4, MRPL35, RELT, SAMSN1, PDCD6IP, CD33, APBB1IP, FLJ12825, IGFBP6, DYNLT3, CDYL, PLEKHG4B, ESRRA, FAM3B, NAPG, NLRC4, IFI30, KLHL7, SPPL2C, EVI2B, TMC8, OSBPL6, ARHGAP15, CHST8, HLA-F-AS1,
ADCY8, C1orf174, GFM1, CAPS, ENTPD1, BLVRA, TMEM14B, GTPBP10, SURF4, CPLX1, MTLN, CYP3A7, MGC24103, UBE3C, CD68, DNAI1, ATP5MC3, UQCRBP1, FAM90A12, TTC39B, C1QC, TYRP1, CD53, SMIM11, SOAT1,
FCGR1BP, ABHD10, ODAD3, UQCRHL, ST8SIA1, CCNB1, NOX4, TARS1, RANBP6, UQCRQ, GPR157, TRAK2, EHF, FUNDC2, FSTL1, CYTIP, LRRN1, RWDD1, TRPC5, HERPUD1, VDAC2, PLS1, CD86, ZNF683, EFR3A,
SLC47A1, ZBTB40, HOXA2, MYO1F, ELAVL4, IL6ST, FCGR3A, MPEG1, CALB2, SDCBP, CYTL1, TIPE2, PRDM5, RHBDF2, KANK4, FAM225B, FHIP2B, ATP5F1EP2, CDHR1, C17orf75, UBE2D3, GAS6, SIAH3, FUNDC1, SNTG2,
PTPRU, MGST3, TREM2, MOB1A, SOCS2, RNFT2, CAB39, LILRB4, HCP5, PFDN1, SLC25A40, ARHGAP24, EEF1B2, MAPDA, ADAP2, LOC100129434, MGST2, LGALS9C, DHRS7, EIF2AK1, PRKAA1, MCAT, CLEC2L, HSPA4L, GALNT4,
SEMG1, RGS10, ACAN, CLEC7A, MTFP1, IL15RA, ARFGEF1, PIGC, CSF2RA, GRB14, EPCIP, NUB1, ACAT2, GLRX2, MFF, PPTC7, C1QB, CD84, MROH7, ARHGAP45, IMPG2, SIGLEC8, NDUFB10, ANXA3, ATPAF1,
USP6NL, SH2D2A, VAMP1, CARD10, CHST9, SLFN11, ABCC1, WARS2, IRAK3, TBC1D30, GART, VCF2, ARRDC4, NCBP1, GSTT1, LRRC66, TMEM245, HLA-DRB1, FANCF, PRMT3, PLCD4, KDM7A-DT, RAB6D, SYK, ALOX5AP,
RCAN2, SEC31A, RUFY3, SNAPC3, MITF, MOCOS, BCO2, CCDC126, AUH, DPEP2, ATP6V1E1, DHRS9, ATP1A3, SLC17A6, TLR2, GJD2, MSANTD3, TFEC, CHURC1, LRMDA, ATP5F1E, SUSD3, NSF, FYB1, RGS18,
SLC6A16, MAP9, RLN2, MRPS10, TBC1D8, SLC4A9, DIRAS1, FBXO28, SEC14L4, CCDC89, ZMAT4, PHACTR2, ERICH2, HSPBAP1, CMBL, KRT222, C1QA, ELOVL4, PDHX, C11orf96, UQCRH, PCDH12, ADSS2, PSMC5, TYROBP,
PARPBP, USP8, ZNF367, ZDHHC6, MAP3K20, CCDC150, MAP3K8, B3GNT8, SIGLEC10, CDH3, COBLL1, ATOH7, HPGDS, STK39, PPIP5K2, HEATR5B, C6orf132, CASP1, GMPS, FCGBP, FAM209B, LAIR1, SETD7, HSPB7, MRPS15,
KRTAP19-2, IDH3B, NAPSB, MS4A4A, SLC15A3, MARVELD3, SETMAR, MYG1, AFG3L2, SLC12A6, TIMM8A, ZDHHC13, CMKLR1, FCGR2A, ME3, LDHB, TTN, VPS36, KBTBD2, LILRB2, KRTAP21-2, ADH4, CTSS, ESRRB, OGDHL,
GADD45A, SLPI, PLA2G3, NDUFV3, BPGM, KLHL6, AFDN-DT, CSDE1, STS, TBX19, KRTAP5-2, NDNF, SLC25A46, FAAP24, CCDC127, SYN3, MNDA, TMEM97, NFU1, TAB3, COPZ2, MADCAM1, PTCD2, ZYX, HCRTR2,
IMMT, TLR5, EBP, THUMPD3, GOT2, ATF4, ZNF385A, CCDC146, CX3CR1, UCHL5, STAU2, HSD17B7, MAP6, OSBPL5, ELF4, SMC4, HPSE, CCDC92, FAM149B1, LINC00472, HOXB2, CRCT1, PKM, APOL2, BTNL9,
CYFIP1, ST3GAL6, P2RY13, NEFH, PLAAT5, TCEAL8, VEPH1, IGHG2, EPN3, MYOF, KIF2C, LRRC49, MYL2, SIX1, PPP1R3D, SLC38A6, DACH1, MTHFD2, ABCA9, ENAH, MOSPD1, RPA3, TMEM267, TESMIN, PDZD8,
MCF2, FRAT2, LILRA4, CHD6, RUSC1, TLR10, PRORP, CYTH4, PRKAR1A, TBC1D19, DNAJC28, IL27, DLG5, CYBB, SPACA3, WWP2, HCN4, GPX8, GPRASP3, NDUFV2, CLEC1A, CCDC74B, PPP1R14B, SLED1, TRIM37,
TRNP1, SACS, PTBP1, ACVR1, RASGEF1B, SLC38A2, LARP4, TRIM38, SUCLA2, NT5DC1, DNAJC16, RCSD1, GGPS1, IDE, DHFR, INSYN2A, TMEM141, CCR5, NTAQ1, PARVG, SLC25A15, TMEM230, MARCO, CD37, SAMD9,
LOX, CDC42BPA, AKTIP, MTIF3, CD4, SLC4A8, RFLNA, FIRRE, UST, SLC2A9, CRIPTO3, SBSPON, NIBAN1, UGP2, NARS1, PRAM1, PARP4, RBM34, SLC11A1, CHEK2, HMOX1, SERPINB9, LILRB1, MYO1A, SPSB1,
CLIC2, FAM111A, URB1-DT, EPB41L3, KCNS3, AKR1B1, SSUH2, MRPL21, FFAR4, LOC389705, PRSS56, SWAP70, RGS1, SLC46A3, FILIP1L, HACD4, MTMR6, SLC17A5, ARL2BP, OR1D5, IRAK4, GPR132, PPP1R3B, CD48, SLC2A5,
LAPTM5, TDRD3, GULP1, ACBD3, KBTBD3, GPR183, PICSAR, GAS2, CLEC4M, CEBPG, PTH2, GLTPD2, CD69, MRPS25, SYAP1, CASC2, CBX3, TPM2, COMTD1, DLAT, THBS1, BCAT1, CMYA5, MAFB, LILRA1,
PRUNE2, SLC6A10P, PCSK5, SH3BP4, UBA3, STARD8, PCP4L1, B3GALT4, SRBD1, ATP1B1, LOC647030, ABCA6, NLRP1, CCDC74A, OGFRL1, HERC3, NUDT12, HOXB3, MTRF1L, TFCP2L1, CFH, NCOR2, NSMCE3, RABL3, ADPRH,
CDH7, TRIM16, PDSS2, PIGN, FGD4, IDH3A, NCR2, DLX3, MRPL48, OLFML2A, VMA22, LRBA, SLC25A19, HSD17B7P2, ACTA2, ANXA5, WDPCP, S100A11, MYL12B, FABP6, EMILIN2, HSBP1L1, GRM8, SPINK8, HLA-DRB5,
MRPL2, VAPB, RERGL, CD300A, IL1B, FCGR1A, LBH, ULK4P3, ITGAL, RBM20, IL1R1, PPIL3, IL13RA1, CLEC17A, GPER1, FRK, B3GNT5, NME8, MEIS3P1, FGF7P6, SPTAN1, GON7, NCF1C, VCPIP1, CCDC141,
CLEC9A, MRPL9, CASP4, MAP1LC3BP1, TGFBR1, GLYATL1, LPCAT2, SKA3, SLCO2B1, FLVCR1-DT, VWA8, TCHH, SLC7A2, CD8A, APIP, OCIAD1, CD163, TMEM191A, GINS4, SCN4B, SLC6A19, CLTC, LUM, MTIF2, ANGPTL6,
SAV1, RUBCNL, BTN3A3, C3, CFAP126, ISCU, LRRC46, BRAP, CYTOR, RAB14, CEBPA, CFL2, RCN3, TLR3, NCOA4, HOXB4, LOC391722, C16orf78, PDCL, MEGF6, SERPINB9P1, ZAN, WNT11, MRPL13, QRFPR,
LOC728470, RRM2B, PLAU, ANKRD44, HOXA3, TFDP2, MAGED2, WDFY3-AS2, DNAJC15, ITPRIP, STK3, GAPDH, PRSS23, PI4K2A, HHEX, CSF1R, COQ10B, SELPLG, TMEM69, FAM209A, AIDA, TNKS, DDIT3, GPR148, SLFN5,
MRPL15, ST13, KRTAP6-3, ITIH3, GAB3, SNX24, TAGAP, LYL1, DNAJC6, DIRC1, RHOBTB2, HSPA9, CASP5, ZNF804A, DEFB123, ATAD1, SPAG1, OGDH, FMOD, BAG1, SCN1A, ZC4H2, NDUFB9, ARL1, P2RY12,
ALDOB, ERRFI1, OSBPL9, KCNN4, COL3A1, MAP1LC3B, TMEM74B, DCN, COPA, FGR, EIF4G2, EID2, MYH11, INSIG2, GSTA3, SGK1, CTSZ, ASAP2, ATP5ME, ACY3, LINC00339, EME2, LSAMP, ACTC1, DCAF13,
SLC24A1, RNF149, DEXI, MVK, FHL5, STN1, MRPL52, ZNF271P, EFR3B, PLCL1, CD300C, UBAP1, HCST, ITSN1, OPA1, ST13P4, SFN, CNIH1, PDCD10, NEFL, KCMF1, OR9A2, DENND2D, LINC00654, BOLA3,
DOK3, SLC43A2, RAC2, KCNH5, TMF1, CEND1, ZBTB42, TMEM119, CFI, OASL, NDUFB7, ACTG2, TUBB1, PIK3CA, RAB39A, ANGPTL1, KRTAP11-1, EEF2KMT, MED11, COX5B, LRR1, MLKL, IFI16, ANGPT2, PTH1R,
MIR3667HG, AP4E1, CHCHD3, ADAMTSL2, HOXA4, POLE3, KATNAL2, RGS5, ADAM23, SIGIRR, NET1, SOWAHD, ADGRL4, HIPK3, CFHR3, SLC2A3, ARHGAP12, AK1, NDUFA3, REEP4, ANK2, INPP5D, EPDR1, RTCA, GLRA1,
PTGER4P2-CDK2AP2P2, IL4R, SAMHD1, GARS1, FMC1, ITIH2, TM6SF1, CCT6A, MTMR7, GBA3, GCLM, SOCS4, PIK3CB, MKLN1, DAPK2, PAFAH1B2, PLBD1, LOC401021, NGRN, ADORA3, ATPSCKMT, KDELR2, SLC20A2, MORN5, SULF2,
RALB, SKIC3, USO1, EMCN, ENPP5, IL17RA, TMPPE, TAGLN, H2AC19, TOMM70, CAVIN2, CLEC18B, C18orf32, CAMKMT, SEC23A, NEK1, FAM86C1P, GZMA, SLC16A5, PWAR5, CAPG, STX8, TTLL9, NFATC2, TMEM63B,
RAB6C, MYOM1, APC, ANKRD29, MTERF3, ABHD12, DESI1, DNAI3, NSUN4, SULT4A1, CENPK, TRPT1, DCUN1D1, STPG2, TTBK2, MYCT1, ARK2N, KCNG1, SEMA7A, NEFM, CS, ANKRD7, EPSTI1, TXNIP, ADPGK,
TTR, SCML1, TMEM191C, RAB20, OGN, ESYT1, SLC7A1, ZNF808, FKBP2, MOGAT2, ZNF731P, FAM86C2P, CUBN, ISCA1, ABRAXAS1, RNF14, CYP11A1, LOC283788, EPB41L1, SDSL, SYTL3, LGI1, NOB1, CLTB, PTPN6,
TNFRSF13C, NAPA, CMTM3, ARHGDIB, FLJ23867, SLC22A13, VAV3, RELL2, NDUFA12, HOXD3, CCDC25, CH25H

Low expression (484):
FBXO6, LRPAP1, ADRA1A, VEZT, GPR173, CLMB, LASP1, DLL3, GRIA1, FBXW10B, FAM133A, NPTXR, RAB3B, RNF112, HSD17B6, LMAN2L, PNOC, TMEM158, SNTG1, MSANTD1, HPCA, RALYL, KLHL25, CHID1, GAP43,
ARL10, SNHG20, MAP3K5, PNCK, ARID3C, TECPR1, POLR2J4, CLPP, MAPK3, ASIC2, MORN1, FJX1, NGB, SYNPR, SUV39H1, FAM171A2, DCHS1, ZNF609, CDH10, PDK2, TMEM205, TMEM259, CIT, RTL5, LOC729973,
FLRT3, SMIM15, ATP2B4, ASIC4, NTRK2, KIT, MED16, GABRB1, GAD2, CRY2, C1QL3, PLIN5, COQ8B, IDUA, DZIP1, NUDT16L1, ZFYVE21, DOK4, CCNO, KPTN, MB21D2, METTL16, GPD2, YJEFN3, CAMK1,
NLGN1, LINC02145, CLCN7, GABRG3, AHCTF1, DKK3, PCNX1, MIR7-3HG, RASL11B, GNA11, KIF22, AKIP1, GPM6A, TCF20, HES5, WNT7B, SPPL3, NRXN2, GPR83, HBG1, GAD1, RNF31, FAM171B, UBE2I, ARMC6,
PPM1G, INSM1, LKAAEAR1, ERI3, SEMA4F, PNO1, USP20, DMD, DNAJC25-GNG10, APOE, AKAP7, SPATC1L, TTYH1, OR9Q1, TBC1D10A, MBIP, SLC24A3, STX6, CLU, JADE2, DCAF7, RRP9, MAPK7, DNTTIP1, TRRAP,
RBBP8NL, NSD3, PLPPR2, NPR1, ZNF239, BCR, ZNF454, PHF21B, TMEM41A, ZNF512B, TLCD3A, LINC00260, BAHCC1, TDP1, SLC32A1, POLR3GL, GNG2, ZDHHC16, ARSJ, RTL10, EGLN1, MIR9-1HG, NSG2, SAP130, TMEM263,
B4GALT3, ZNF573, BLM, CTDSPL, GABBR1, EGFEM1P, KLHL14, PLAGL2, TAOK3, SLC2A14, MED8, GPT2, PBX4, GDF10, ANKRD6, RPS4Y2, ADAMTSL1, NT5DC2, SPRY1, GCDH, INSYN1, FYN, SNAPC2, ACAP3, ACVR2A,
HPCAL4, SELENOW, TLE6, GABRA2, FNDC9, ADRA1B, FADS3, MIEF1, MEX3C, KLHL26, C14orf132, LYRM2, CNNM4, SLC29A4, GSTO1, SLC29A4P1, PUSL1, MRAP2, SSBP2, RAD51D, KLHL23, TMED1, EHMT2, ADAMTS13, KIF18B,
VPS37D, ZMYND8, ZSCAN18, ADORA2B, SORCS3, BICD2, LRP2BP, CLDN10, TLE1, RRAS2, SLC16A2, AVPR1A, UTP23, MTHFD2L, NRF1, TMEM132A, PSD, EN1, LYPD1, TIAM2, SIRPB1, GLI2, KLHDC8B, PPP4R4, PTTG1,
ZNF346, DPH7, POLL, PLCH1, WIPI2, ZNF177, ALG1L1P, PTPRA, GTF3C6, ZCCHC12, FCSK, SUPT6H, ZNF649, PLIN2, TMTC3, CHST7, NLGN2, LRRN3, RBM4, KAT7, EMID1, CAND2, DTX1, ABI1, PLPP3,
GAR1, IQCF3, AIFM2, ID4, SHANK2, ZNF395, OPCML, PDE10A, LYPD6, ACOT2, C7orf57, CRB1, TYW2, UCHL3, MBTPS1, LOC644662, DLK2, BMPR1B, EAPP, UMPS, FOXD4, RGR, KDM3B, MGRN1, P2RY11,
XPC, PPAT, ZMYND19, USP46, SDK1, BEGAIN, ARMCX4, KDM5D, LINC00324, ZDHHC23, CBFA2T3, TMEM9, XAGE3, KRTCAP3, SDF4, GPR27, CSRNP2, RASD1, MED4, DCUN1D3, R3HDM1, AFAP1, SCN2B, PRODH, ASIC1,
NCAN, NISCH, MSMP, NFAT5, MUM1, TECPR2, LRIG1, CLIP1, SPOP, UBE3D, L3MBTL3, ERICH3, EIF2B1, TGOLN2, P4HTM, RNF150, EIF1AY, GNB2, IGDCC3, PARP16, RNF40, HNRNPC, TAF4, GNG4, KMT5C,
KMT2D, COG5, ANKRD12, PACS1, ZNF148, ZBTB44, MIB1, DNAL4, FUS, PSD3, ARFRP1, FAT3, JMJD7, RMND5B, GTF3C1, DNAJB5, THRA, PLPBP, FBXW4P1, CRCP, EDC4, LRRC42, VSTM2L, ZSCAN1, GPALPP1,
EXOSC5, CCDC183, LSM10, DNAJB12, ARHGEF26, TMEM132E, GLI4, TSPOAP1, TMEM59L, C16orf82, PTTG3P, LMTK3, TRIM68, RLIG1, SAMD13, PTTG2, RXYLT1, SH3GL1, ZNF830, C11orf86, ZNF398, PTPRR, CDC42EP4, MGAT4A, MBL1P,
TRIP13, LOC200726, ZNRF3, CDC34, STK35, STOX2, RCVRN, SPDYE2B, ZHX3, NR1D1, SAP30BP, TTTY14, MBLAC2, LOC100287728, SBNO2, RAD21, N4BP2L1, TTLL1, MARK2, BRINP1, SLC8A2, KRT10, ZNF74, DTX3, PTN,
CITED1, SMYD5, ASPM, MMP16, PGAP3, TTYH3, ARHGAP26, POLD2, YY1, ZNF559, GJB5, JPH4, BRD4, KLHL2, NPDC1, IL33, DHDH, ASB3, TLCD1, PPM1B, NR2F1, NAV3, CRTC1, SNX15, KATNBL1,
CIBAR2, ZBTB8A, LPCAT3, DPF1, PCDHGA5, KRT33B, TMEFF2, WNT3A, ACVR2B, PPRC1, TMSB4Y, LRRN2, ZNF444, CCDC154, ABCA1, SNX33, ARHGAP33, CNIH2, SRRD, URGCP, FGF17, PVR, PRUNE1, NT5C3A, URB2,
MBD5, MMD2, POMK, ATG2A, SGSM2, DUSP8, LMNB1, FUT9, AK4, YPEL1, FKBP1B, RGS7, USP51, DMRTC1, SLC1A3, CELF4, MINAR2, ZNF10, KIF15, PHF13, OTUD4, CACNG3, PRRC2B, LINC00623, NCAM1-AS1,
PDC, DENND6B, TBC1D20, PPP1R16A, LY6E, SCMH1, JPT1, SHISA5, SOX30

Set: cochlear nuclei, left
